Thoracic hypoplasia
Homo sapiens, Enrichr library DisGeNET

Set type: genes associated with a disease
Resource: https://www.disgenet.org

Genes (19):
BMPER CFAP410 COL11A1 COL11A2 DDR2 DOK7 FAM20C GBA1 GNE HSD17B4 HSPG2 IFT172 MATN3 MUSK RAPSN SLC26A2 SNRPB SOX9 TAPT1
